Gene list: Dehydration_CNS - Brain - Hypothalamus (MMHCC)_GSE4130
Species: Homo sapiens
Database: Harmonizome dataset GEO Signatures of Differentially Expressed Genes for Diseases
Study: GSE4130
Link: http://www.ncbi.nlm.nih.gov/geo/query/acc.cgi?acc=GSE4130
Set type: disease perturbation
Association: gene-disease associations by differential expression of gene following disease perturbation
Measurement: gene expression by microarray

Increased expression (300):
PRPF8, NDUFB11, BRK1, VDAC2, MSRB1, NHP2, APMAP, FNTA, LSM4, NDUFB2, CLTA, POMP, MRPL43, PSMD6, ZNHIT6, SRP68, SAT1, MRPL58, TM2D3, TIMM13, SUMO3, MRPS18A, RAB28, TXN, RALGAPB,
PSMA6, LCMT1, PRNP, TCP1, SLC25A5, UPP1, HSPD1, SLC7A6OS, COPG1, C12orf57, NGRN, NKAP, SCCPDH, COX7A2, MRPL19, CTSS, UBE2L3, NCKAP1, HERPUD2, DHPS, VPS28, SDF2, SLC43A2, STRAP, PDE9A,
MRPL41, TOMM6, POMGNT1, ATG4B, PSMA7, SWI5, PHAX, PHF23, SCAF4, AIMP1, FIBP, CLPP, ATP5F1D, DCTN3, CITED2, PPAN, DDX1, UBXN6, PSMF1, NDUFA7, ACOT9, NEDD8, NAA20, JPT1, RAN,
UBA2, ATP5MC3, HMGCS2, TNPO3, CD81, GRPEL1, MALSU1, ATP5MF, PSMB3, TXNDC16, UTP3, FTH1, SURF2, DDX47, HEPH, ASNS, ELOF1, DNAJC8, UQCRB, PPIA, DHX38, STOML2, DHTKD1, GABPB1, ZGPAT,
HIGD1B, COX18, HSPA8, BAX, HYPK, ELOC, MRPL28, SPATS2L, VPS11, PIAS2, COMMD3, INO80C, VPS45, TBCE, DDX23, PSMB6, TMEM184C, MT-ND1, GPANK1, CLPX, FKBP3, GTF2F1, SSX2IP, VCF1, ABHD10,
HSPE1, ACSL5, COX4I1, COX7B, ATP6V0D1, PSMA4, RANBP3, MRPS24, GATAD2A, ATP5F1A, ABCG1, RGS10, PRMT1, NDUFV3, PSMC2, PRDX5, PSMA5, COPS9, CTPS2, MLYCD, SUMO1, OGFR, AIMP2, ACBD6, ANKS1B,
WDR26, GNL3, TMEM128, SF3B1, TYW3, TBK1, CISD1, SCNM1, PIGS, MCRS1, PSMC6, PDCD5, FAHD2B, TIMM9, COQ4, RRP15, TRAP1, TMEM80, PSMD2, IMPA2, KLF11, SLC25A3, CIB2, SPRYD7, NDUFS8,
RAB24, MAST4, EIF6, ARMCX2, HIGD2A, FIS1, ARL6, MRFAP1, JTB, AKR1A1, SLCO1C1, SCO1, ACD, UQCRQ, SUCLG1, TRMT6, VWA8, RXYLT1, PAFAH1B2, GOLM2, DDRGK1, RNMT, LY6E, YWHAE, LAMTOR5,
MYBBP1A, RARS1, SLC35B4, UBA6, ATP5F1B, DLD, ZDHHC7, SFSWAP, MRPS35, PITRM1, UGDH, TRMT112, UBE2V2, ABCF1, ZRSR2, ASCC1, TMEM138, ABRAXAS2, LONP2, PNPLA7, MCFD2, BAG1, MB21D2, R3HDM1, SAP30L,
RABAC1, EXOSC5, MAD2L1BP, HADHB, PARK7, ANAPC7, NAA10, JMJD6, GRWD1, IPO4, MRPL1, MRPL35, DOLK, SIRAL2, NAPA, ARID1B, RPF2, CPSF7, GLRX2, USPL1, CNOT10, GRIK4, NDUFC1, TMEM65, CHCHD10,
MRPL33, BUD23, TBL3, STK24, TXNDC12, NDUFA2, STX7, ANAPC5, PSMD13, MRPL21, FLII, EEF1D, BBC3, SSNA1, GALK2, BCAP31, BUD13, ST8SIA3, EIF2B4, PLEKHA3, PPCS, MRPS28, DGAT1, STMN1, PTRH1,
ICMT, SLC30A4, SEPHS2, ACP1, PSMD7, MINPP1, MIF, COG1, VPS51, SMPD1, ADCK5, PDSS2, RNF146, DDIT3, OTUD7B, MRPL54, ERCC3, STUB1, CMSS1, CSNK2B, VDAC3, BRD9, FANCE, MT-CO2, FASTKD4

Decreased expression (300):
FADS1, EI24, CIC, GNPDA1, BBX, ZBTB4, SLC25A17, FKTN, MED23, SFPQ, SATB1, AGL, RDX, PABPN1, ABCD3, FOXRED1, TRIM24, RB1CC1, TRIM41, AMT, CDC42SE2, ALG12, PSAP, SAT2, ZSWIM3,
FBXW4, RPL7L1, MMP15, CAT, SHARPIN, SMARCB1, SLC35E1, DAB2IP, PIGV, LPCAT1, SCOC, STK40, FITM2, PLA2G6, IPO9, FBL, TMEM47, PSMD14, TRAK1, KLHDC1, DOCK1, RFK, SMOC1, CDC37L1, GPC4,
ZNF395, ZNF609, PYCR2, XTBD1, TPRKB, GMPR2, IPO7, ZNF445, RGL1, EIF4EBP2, DPF2, SUCLG2, AKAP7, VASN, CCNT2, HACD1, PTGR3, LIMD2, RUNX1T1, PACSIN2, SLC26A6, SLU7, FGD1, AP3S2, NTAN1,
HSP90AB1, KMT5A, FAM222B, WRNIP1, DPH3, USP48, PSMD4, MTMR14, BRD3, NOTCH1, DPP8, PHKB, SEPTIN7, RAB18, ZBTB44, SORD, DARS2, TOMM22, HIBADH, SEZ6, RBMX, MLLT10, MTMR6, TBC1D14, ARHGAP5,
GARIN5A, CCDC127, USP36, FASTK, PGM2, GGA1, SNX19, EHD1, EPS15, TFR2, SYT17, GORASP1, ZNF710, SORL1, ANKRD24, ZBTB7C, UBE3A, CD302, VTA1, OXCT1, UAP1, MPHOSPH8, ELAVL1, RPS6KA5, GDPD2,
MAVS, CSNK1G2, ATP5MF-PTCD1, NDUFV1, GADD45G, IKZF4, ACSS2, DSTYK, PPP1CB, SDHC, MLLT3, CHM, CPM, ABHD4, RFX4, ERCC2, GRB2, STARD4, RECQL, TNRC6A, PCID2, SPAST, COG3, TMEM97, WDR41,
LRRC59, SCN9A, PTDSS2, MRPL4, AFF4, NUDT5, HS2ST1, HIVEP2, NCOA1, ENSA, CALCOCO1, RBL2, TRPS1, SMURF2, ZFTRAF1, TIMM22, ZSCAN21, SH2B1, ACACA, ARAF, NEO1, TTC14, AP4B1, SIDT2, CDH11,
ZFC3H1, ATP13A1, OXSR1, SPON1, PANK1, ZNF821, RNGTT, STT3A, PLCD4, ETFDH, GMIP, EIF4G3, SVIP, UIMC1, CLK3, ZDHHC3, MYD88, RDH14, TMEM14A, RCC2, NACC2, PITPNB, PON2, RBM4B, RAB4A,
YEATS2, HK2, PARP1, HMGCR, MAP4K2, ACO1, FZD2, ABCC5, TRPC1, SLC37A4, HAUS1, NEURL2, LACTB2, RAF1, HACD3, AP5M1, RAB2B, MTMR10, HOPX, SLC48A1, SERINC5, RABGAP1, ACBD5, NAT10, DEXI,
BTK, CPSF3, FOXJ2, SARNP, ZNF281, TADA3, VPS16, MTHFD1, NFIX, PIK3CA, CD9, FARP2, ACBD3, NUDT18, UGP2, SPICE1, CLYBL, RSF1, TRUB2, FUOM, SHOC2, KRIT1, TAPT1, LSS, FOXN2,
YBEY, CCDC174, TMBIM1, SERTAD2, CSNK1A1, NDUFA9, ENDOG, MLH1, LRRC8B, OLFML1, GOLPH3L, GLTP, TXNL1, RAB14, CCDC77, LLGL1, BCS1L, FEM1A, UTP6, ARL2BP, COP1, PSME4, PDP2, ALDH4A1, THOP1,
GEMIN6, PGRMC2, PIP5K1A, MARF1, SRSF4, METRN, VHL, RB1, CDK2, RDH11, ZBED3, ZNF692, PDHA1, DHX9, RNF180, ILF2, PGBD5, PMEL, TCIRG1, KMT5C, PPP1R7, ZBTB43, ALG8, MYRIP, MRPS27
